Cenicriviroc mesylate
Homo sapiens, DSigDB

Evidence: Therapeutic Target Database

Inhibitor (4):
CCR2, CCR3, CCR4, CCR5
